Gene set: bulbil
Species: Homo sapiens
Database: Harmonizome dataset TISSUES Text-mining Tissue Protein Expression Evidence Scores
Description: A small bulb that develops from an aerial bud. Bulbils are easily detached and function as a means of vegetative propagation. They may form from lateral buds, as in the lesser celandine (Ranunculus ficaria), or develop in place of flowers, as in many species of Allium. Certain forms of apomixis give rise to bulbils, as seen in the lesser bulbous saxifrage (Saxifraga cernua). The term is also applied to various outgrowths formed by lower plants that become detached and develop into new plants. For example, the fern Asplenium bulbiferum produces bulbils on the upper surface of its fronds and Lycopodium selago has bulbils in the axils of the uppermost leaves. (BRENDA Tissue and Enzyme Source Ontology, BTO_0005202)
Set type: tissue
Association: protein-tissue associations from automated text-mining of biomedical literature
Measurement: association by text-mining

Genes (7):
- UBR5 (ubiquitin protein ligase E3 component n-recognin 5)
- MATK (megakaryocyte-associated tyrosine kinase)
- AXIN2 (axin 2)
- GLUL (glutamate-ammonia ligase)
- CSN1S1 (casein alpha s1)
- VCAM1 (vascular cell adhesion molecule 1)
- ICAM1 (intercellular adhesion molecule 1)
